Set: sensory perception of taste
Species: Homo sapiens
Database: Harmonizome dataset GO Biological Process Annotations 2023
Description: The series of events required for an organism to receive a gustatory stimulus, convert it to a molecular signal, and recognize and characterize the signal. Gustation involves the direct detection of chemical composition, usually through contact with chemoreceptor cells. This is a neurological process. (Gene Ontology, GO_0050909)
Link: http://amigo.geneontology.org/amigo/term/GO_0050909
Set type: biological process
Association: gene-biological process associations from curated gene annotations
Measurement: association by literature curation

Genes (18):
PKD1L3, CALHM3, ASIC3, TAS1R2, PKD2L1, TAS1R1, ITPR3, ASIC1, SCNN1A, GNAT3, TAS2R60, CALHM1, SCNN1D, ASIC2, CD36, SCNN1B, TAS1R3, SCNN1G
